GO term: viral translational frameshifting
Species: Mus musculus
Database: Gene Ontology annotations
Description: A process which occurs during viral translation, which involves a translational recoding mechanism called programmed ribosomal frameshifting. This causes the ribosome to alter its reading of the mRNA to an a different open reading frame to produce alternate viral proteins.
Identifier: GO:0075523
Synonyms: ribosomal frameshifting involved in viral translation
Parent terms: is a viral process; part of viral translation
Aspect: biological process
Evidence codes: IBA biological aspect of ancestor; IEA electronic annotation; ISO sequence orthology; ISS sequence or structural similarity

Genes annotated directly (1):
- Shfl (shiftless antiviral inhibitor of ribosomal frameshifting): involved in, ISS; IBA; IEA; ISO
